Organism: Mus musculus
Source: miEAA, miRBase Seed family mature

microRNAs (1):
- mmu-miR-6919-3p

microRNA set: CUCCUCC
